GO term: NAD(P)HX epimerase activity
Species: Macaca mulatta
Database: Gene Ontology annotations
Description: Catalysis of the reactions: (6R)-NADHX = (6S)-NADHX and (6R)-NADPHX = (6S)-NADPHX.
Identifier: GO:0052856
Parent terms: is a racemase and epimerase activity
Aspect: molecular function
Evidence codes: IBA biological aspect of ancestor; IEA electronic annotation

Genes annotated directly (2):
- NAXE (NAD(P)HX epimerase): enables, IBA; IEA
- YJEFN3 (YjeF N-terminal domain containing 3): enables, IBA
